microRNA set: ZNF804A
Species: Homo sapiens
Database: miEAA, miRTarBase mature

microRNAs (1):
hsa-miR-137-3p
